Organism: Homo sapiens
Source: DisGeNET, all sources
Class: Disease or Syndrome

Score 0.3 or more (1):
RP9

Score below 0.1, mostly text-mined (9):
MYC REG3A PIM1 TNFSF15 PDAP1 LPIN1 PRPF31 METTL9 RP9P

Disease: RETINITIS PIGMENTOSA 9
UMLS: C1867300
